THP1 HAEMATOPOIETIC AND LYMPHOID TISSUE TenPx24
Homo sapiens, Enrichr library CCLE Proteomics 2020

Set type: proteins with high abundance in a cell line or tissue by mass spectrometry
Resource: https://portals.broadinstitute.org/ccle

Genes (831):
SCAF11 ALDH2 ZNF761 ATG4C RNGTT FLI1 WDR24 RPL8 CCND3 PRKCD DDX27 EDEM2 TBC1D14 MYT1L BHLHE22 TOR2A BMP2K BCR ADISSP PPIH ABCB5 MARF1 CORO7 SH3BGRL3 C1orf50
POLD1 AKR7A2 CHI3L1 PPIE RHOJ TRAPPC8 RNASE2 CDKN2D NEMF HYLS1 DEGS1 DUSP28 GALT MNDA COMT ZBTB48 PRSS12 ACTR3B LCP1 ISG20L2 KYAT3 LSP1 IRAK3 ZC3H7A CHKB
SPRYD3 SELENOH SRP72 DOCK8 EP400 CITED2 CLK3 CABIN1 AGO4 RPL5 FERRY3 CAPN15 PRR11 EPHB1 THUMPD2 ITPR1 RNF31 LILRB4 FYB1 ITGB2 FOXN3 GIT2 MEF2C TBC1D9 DUS4L
RSBN1 CD300A RAB3IL1 RASSF4 PSD4 RPS14 SYNE3 INPP5B HDAC10 BIN2 PHACTR3 DAZAP2 ACTR8 TUSC1 DOK3 DICER1 CYTH1 FCSK VPS11 RPTOR PKN1 AHCTF1 U2AF2 PI4KB VPS18
DYRK1A RMC1 TANGO2 NMNAT3 RAB44 BAG1 MCM7 MAP4K1 MTERF2 TOP1 STK11 MIB2 TUBGCP2 SIPA1 RCSD1 PRRC2A CNPY3 LAT2 CDK6 TDRD7 CPNE2 CASP9 EPM2A DNMT1 HVCN1
IL17RA EIF4G3 STK38 POGLUT1 FAM193B MED12 ZNF644 TUBA8 PTK2B SMCHD1 SRGN SUGP2 ATG7 WDR46 MEFV HIRA TRAPPC9 HELZ LSM4 ATP6V1B2 RGL2 ARPC4 SEC24C GTSF1 SLC44A1
ZNG1A MBNL1 CD86 ARHGAP45 PSMB8 CD93 RILPL2 MVB12B KIFC1 ZNF512B MCM6 INTS9 FES NAGA SYS1 XAF1 RPL36A APOOL MCM5 DCAF10 RCC2 PIK3R1 NBEAL2 PUM3 FBXL8
CDIP1 FLT4 CTPS1 FAM120B SH2D3C ATP6V1A DHX15 IP6K1 TAOK3 PYCARD DOK1 KIF2C DENND4B CEBPD UBA1 CFP F13A1 RAPGEF1 RNASEH2C UTP23 DUS3L LMAN2 CLASP2 MCPH1 PRTN3
HOXA10 SMPD3 TSPO PIKFYVE TARBP1 OPLAH GMIP TRAPPC13 TRIM25 PTPN11 NFX1 TAF6L ELANE PARVG PREX1 CASP1 ZNF512 CYP4V2 APPL1 PPIP5K2 EPRS1 BTBD10 MYO1G CDC40 ABCB7
CAP1 RSAD1 ZNF397 MAST2 NDN CYP11A1 DRG2 ECHDC2 ACTR3 FBP1 HDAC9 ANKRD24 PREB EPN1 GLIPR2 XRCC6 CAPZB CNOT6 GMPPB MTF2 CC2D1B FCGRT GMFG TBC1D5 PNP
BEND5 NEB SLC25A19 ZMYM5 CXXC1 PARP1 SPATA2 COMMD4 PHIP DEPDC5 FLII IFT172 SUN2 ZNF296 STRA13 SPAG17 GLI3 NAT1 VAT1L ACTR2 FKBP1B MTMR14 RPN1 PPP1R3G PABPC4
DENND3 FCGR2A PIK3CG TRAPPC11 EDEM1 DIRAS2 BTD PGM2 MAP3K1 SATB1 KMT5C INTS11 VMAC INPP5D PPT1 CPT2 CD84 MPC1 MAP3K4 CARD8 CD38 PRKCE CUBN PHYKPL MAPKAPK3
TRIM21 GDAP2 SVBP ASAP1 CRIP1 FBXL20 TENT5A ZMPSTE24 GRAMD1C WDTC1 NOL6 MIOS GRK6 CARD9 LRRC8D PARP10 LRCH4 CDC20 EVI2B HRC DENND1A RNASEH2B DNAJC1 ITGB7 ALDH16A1
RO60 MCC RAF1 FBP2 ATP6V1D ZNF302 EFEMP2 HP1BP3 HDAC5 TMEM177 ACAP2 DENND4A MEIOC GFI1 RNASET2 POLM GRK2 ZMYM3 HSP90AA4P KLHL11 ZNF276 PIK3R4 POLR3B SMG7 BLTP2
CST3 ZBTB47 CAT PREP ARPC2 NUSAP1 UBE2E1 ADAP1 GOLGA8O CPM SEC24B SNX3 HEATR3 RGS14 SMARCA2 CAPZA1 EEIG2 AGPS CLEC11A CCSAP STYXL2 H6PD AP5B1 POP1 PLCE1
ARHGAP42 ZMYM4 PTPN6 SLC37A2 RC3H1 AGTPBP1 KLHL14 LYST PLCG2 MEPCE NPEPPS SRP54 ACAP3 POTEF IRAK4 ZNF516 EVL ABCE1 ANKRD44 FAH LY75 EP300 STXBP3 CYBB DOK2
MYCL SULT1A1 BROX BCDIN3D CA3 TRAF3IP3 CCDC112 KMT5A AGO2 ARHGAP9 CNOT6L RBMX NNT ROS1 STK10 SENP6 MBNL3 MEF2D ARSA PPWD1 GOLGA8H RGS19 UBALD2 FARSB RUFY1
SETD3 AAAS PLPPR3 IRF8 PELI2 EVI5 MIA2 RNASE3 HCK MSN DOCK10 NRGN ARSD CD4 LGALS9 DHRS9 NOL9 RPL17 FOXD2 GAS6 ARHGEF6 SPI1 CCDC88B FBXL6 ABCB10
ARSI NCF2 MROH1 ENGASE CYRIB TRMT2A CDC42SE1 OGFRL1 RBM15 QARS MYB MAN2C1 SEC24A STK31 DNAJC16 CHID1 ITGAL RAD54L2 KHDRBS2 COL9A2 UBE4B AIF1 TYROBP DOCK11 SH2B2
WDR91 SH3KBP1 RET LRRC14 CD37 AGT IREB2 DDX3Y DPP7 PLEKHM2 SMG8 SLC75A1 APOBR GIPC3 ACOT11 ITPR2 KDM4A KIFC3 MTBP ATP6V1G1 APAF1 RIN3 ME2 RPS6KA4 GPN3
HIPK1 EGFL7 GNB5 ELP4 MTMR6 KLF13 MTMR3 ZFP36L2 HYI SKI SIK3 ARHGDIB NOL10 VCPIP1 PPIL4 FAM107B YIF1B FBXO6 SREBF2 CENPC PECAM1 APOC2 DDHD1 CHD1L HECTD4
ZC3H12A ELF1 LRRC8C EIF2B4 MAPKAPK2 KYNU FCER1G RASA3 PLXNA3 ARPC1B SMYD5 CEBPA RIOK2 RICTOR WDR1 NDC1 QTGAL TPGS1 GSTCD LDLRAP1 MTMR1 PPP1R21 HOXB4 AGL TLE1
CNOT1 SNRPD1 PHLPP1 MYO1F OTX1 DIS3L2 AR LYN MATK VPS33A AP4B1 GANAB PACS2 DHX37 ZNF669 ACSS2 CD33 DIAPH2 LTA4H NKX2-1 VPS52 LCMT2 C2CD2L TMEM167A NAPRT
TRAF3 EVC2 POLA1 SLC2A5 RAB3GAP2 RNASEH2A PLCB2 SERPINB8 CTDSPL2 RNH1 TRAPPC10 EXOSC10 RASA2 RALGAPB PPP1R3D HDAC4 ARHGEF2 NR2C2 DHX38 GGACT ARHGEF1 ZNF513 ZSWIM9 PLEK BEND3
CYB5R4 CTDSP1 ERLIN2 CA2 STK4 RNPEP MYBPH SALL2 USP4 ACTB GPX1 DGKZ SNAP91 ALYREF XRN1 MMRN1 SMG1 USP15 KDM5A TIMP3 IL1RN TRMT10A GSTM1 DMD ARL8B
IKBKB DIPK2A TDP1 TPSAB1 THBD CD14 TOGARAM1 IGFLR1 GLCCI1 WDR59 PPCS TLR2 CORO6 CHTF8 CTSG DPYSL2 SAMHD1 SEC24D FRMD4B CENPN C8orf33 MBD1 DHDDS CCL5 FLT3
CCDC22 RNASE6 ECM1 CBL MAPK9 LAPTM5 MT1E DOCK2 RELT SHKBP1 ARSB INTS7 ADGRL3 ELMO1 LCP2 UVRAG MTM1 NFATC2 OTX2 ZC3H7B STIL ESCO2 ZNF319 ZBTB34 PTPN7
BABAM2 MILR1 PROS1 METTL18 HAAO THEMIS2 XRN2 RPS4Y1 SH3BGRL ZNF646 CFD TPP1 PPP1R27 MLKL TATDN3 SMAP2 NUDT7 SHFL AZU1 ZNF598 RAB22A RXRB ACTA2 TPP2 ZBED1
SCCPDH UBA52 ICAM3 NADK RGS18 KLHDC3 PDCD6IP UBA7 EIF3D MYCBP2 EPHA10 CBFA2T3 ZYX SRCAP ITGAX NCF4 WDR26 HP AARS2 VARS1 PRMT9 CYBA CTSS SAMSN1 NAIP
WEE1 MAN2B1 ARPC3 NSMAF IKZF4 POU2AF1 NEK9 PSTPIP1 VRK3 GRM5 EMILIN2 IARS2 SKAP2 ARPC5 CDC42 LARP1B RPS6KA1 BST1 RALBP1 RBPJ MAFG EIF4G1 FOXP2 WDFY4 ANKRD13D
TOP3B ANKK1 NEK4 PRAM1 CEP350 OSTF1 AP5M1 CARD16 NSF ZNF668 SART3 DEF6 GPSM3 SYNCRIP COPB2 TUBAL3 RNF43 TESMIN GLTPD2 RUNX3 KRIT1 CENPE SRF TYMP CDKN2C
DENND1C HCLS1 GRB2 ACTR6 RECQL4 OTULINL DMXL2 FAR1 YY1AP1 BORA TBC1D10A CSK DDOST TAF1C ATG2A AKIRIN1 CRABP1 PLD4 MOB3A SLFN14 PGD IKZF1 MCRS1 MICAL1 RASAL3
NTRK3 DMRTA2 UTP15 BPIFB1 PRMT6 PTPN18 FER1L5 SEMA4A SERPINF1 DDX25 IRF5 STAT3 CORO1A TRIM67 RP2 RPS4X NHSL2 CTDP1 COP1 LAIR1 MED16 GLI4 RLF NLRX1 GREB1L
DTWD1 ZNF791 IL16 SETDB1 PTPRC ACSL4
